Organism: Mus musculus
Source: singleCellBase
Tissue: Synovium

Markers, PMID 31142839 (3):
Cenpa Top2a Cdk1

Cell type: Cell cycling cells, Synovium
Papers: Distinct fibroblast subsets drive inflammation and damage in arthritis
